Organism: Drosophila melanogaster
Source: Gene Ontology annotations
Aspect: biological process
Evidence codes: IEA electronic annotation

Genes annotated directly (1):
- Uggt (UDP-glucose-glycoprotein glucosyltransferase): involved in, IEA

GO term: UDP-glucosylation
The covalent attachment of a UDP-glucose residue to a substrate molecule.
Identifier: GO:0097359
Parent terms: is a UDP-alpha-D-glucose metabolic process
